NR5A1 (nuclear receptor subfamily 5 group A member 1)
Homo sapiens, ChEA3 tissue library, ovary

Content: genes co-expressed with the factor in samples of this tissue

Co-expressed genes (300):
NACAD, RAB11FIP3, PCDH8, ARX, SLC4A3, LRRC4B, FOXD4, TMEM132E, MAG, FOXP4, PYY, TOX2, SRRM3, WASF1, MAPK8IP3, ALX4, C1QL4, KCNH2, ZNF786, MAFIP, SLIT1, MXRA5Y, NRXN2, FOXD4L1, CCDC78,
GRK1, AMOTL1, HSPG2, VASN, ARMC5, FDXR, NUDT16, LAMB2, LRRTM1, ST8SIA2, SLC7A8, TNRC18, FGFBP2, ITGA7, RP13-395E19.2, SCAP, GPRC5B, TRIL, KCNC1, KRABD3, FBXL7, CMTM5, ROR2, CENPVL3, VWFP1,
PPY2P, GREB1, FHIP1B, TMEM94, NOTCH3, ASTN1, KCNG3, WIPF3, PRKAR2B, RP11-335E8.1, NT5C1A, RP11-100G15.7, ADRA1D, GATA4, RTL9, PORCN, SLC47A1, PDK2, DHCR24, KLHL4, RHBDL1, HOXD11, PCDHA2, DPYSL3, AC110754.3,
PNMA8B, ZBTB12, NR5A2, FKBP5, GOLGA2P8, PLP1, SLC46A3, HPCAL4, RP11-496I2.7, RPL5P7, TCAF1, GPSM1, APPL2, CITED1, FLRT1, GASK1B, PCDHA1, TPBGL, CRAMP1, TSC2, TAB3, PLIN3, RAX2, RBMXL3, RP11-1212A22.1,
TCAF1P1, ZNF703, CTNNA2, RHOBTB1, THBS4, ELK1, SARM1, SLCO2A1, ZFAND5, INHA, HSD3B2, PEG3, ST3GAL4, ATP1A1, USH1G, GPC1, CD248, RP1-209B5.2, HSD11B1, SMARCA1, NAXD, GPR45, SFRP5, ZNF275, AL034550.1,
RP11-1113L8.2, MGARP, SSPOP, TUBB4A, AP000344.4, TECRL, SPSB3, NPTX2, SCUBE1, TMEM121B, PXYLP1, ZNF648, RP11-697E2.12, UGP2, TNFSF11, SEMA3G, ZNF282, SLC6A6, H3C6, ECE1, JCAD, AC005336.5, ZSWIM5, CICP7, PTGS2,
CSDC2, TMEM200A, ALK, SPHKAP, CCDC69, C3orf36, GLDN, AC009517.2, DCAF12L2, MAP3K5, PKD1P6, MED12, GDF5, NAA60, ENTPD6, DNAAF5, RP4-539M6.18, PAX2, KIF13B, CHRNA1, RAB11B, RPL17P46, MERTK, RP11-49P4.7, ARHGAP20,
ALDH3A2, ZEB2, LAMA1, TMEM229A, MFSD6, HS6ST1P1, VASH1, TSSK2, SRPX, ZMYM3, PRKX, PTPRS, ADAMTS9, TCF7L1, LCN9, PHC1P1, CD99, FHOD3, RGL1, RUNX2, GPR20, PCDHB12, AC009336.19, NOBOX, PKD1P1,
IGLL1, DUX4L33, DVL3, FLRT2, CYP19A1, ACAN, LRAT, PRRT4, CPXM1, MBOAT4, PANX1, RP11-815D16.1, BMP3, IL6ST, ZNF425, NPY2R, INTS1, GARS1P1, KCND3, LRRC8A, CPM, CLCN7, PWWP3B, CUL4B, FNDC4,
STAR, RP5-1055C14.6, CASKIN1, CTB-50E14.5, SLC18A3, RAPGEF4, SORBS2, SV2C, FBN3, RP11-364B14.3, EBLN1, PKP2, MAGEL2, CHST3, RP13-13A3.1, NREP, UBA1, KCP, RDX, ALAD, C1QTNF4, DPYSL4, GLIS2, TELO2, AC012358.4,
SCN5A, TANC1, RAB20, HSD3BP1, CHTF18, PLEKHH1, HSD17B1, TMEM229B, JAM3, RTN4R, SEMA3A, CSGALNACT1, RHOU, AQP2, DTX1, ITPR1, MEX3A, ARHGEF17, SIMC1, C11orf96, RP11-20I23.3, RP11-736N17.11, WDR6, FKBP10, FAAP100,
FLVCR2, USP13, AC138969.4, ISYNA1, ADAMTS10, PCDHA7, CCDC71, HS6ST1, ARHGEF40, LPL, RP11-69A21.2, IGF1R, SCARB1, WDR86, E4F1, ACSL4, PCDHB18P, ZNF212, SLC60A1, CYP11A1, KDM4B, FZD2, CYP26B1, NPR2, PLA2G4A
